Organism: Mus musculus
Source: RegNetwork

Targets (1):
- Nap1l2 (nucleosome assembly protein 1-like 2)

Regulator: Setbp1 (SET binding protein 1)
